Organism: Bos taurus
Source: Gene Ontology annotations
Aspect: biological process
Evidence codes: IEA electronic annotation

Genes annotated directly (1):
- CCL5 (C-C motif chemokine ligand 5): involved in, IEA

GO term: negative regulation of macrophage apoptotic process
Any process that stops, prevents, or reduces the frequency, rate or extent of macrophage apoptotic process.
Identifier: GO:2000110
Parent terms: is a negative regulation of myeloid cell apoptotic process; is a negative regulation of leukocyte apoptotic process; is a regulation of macrophage apoptotic process
Regulates: negatively regulates macrophage apoptotic process
